# establishment of melanosome localization (GO:0032401)

Organism: Mus musculus
Source: miEAA, GO Annotations indirect mature

microRNAs (3):
- mmu-miR-223-3p
- mmu-miR-340-5p
- mmu-miR-362-5p
